Organism: Mus musculus
Source: Mouse Genome Informatics, Mammalian Phenotype annotations of single-gene genotypes

Genes whose perturbation gives this phenotype (11):
- 1700021F13Rik (RIKEN cDNA 1700021F13 gene): 1700021F13Rik<em1Smoc>/1700021F13Rik<em1Smoc> PMID:36318802
- Foxm1 (forkhead box M1): Foxm1<tm1.1Rhc>/Foxm1<tm1.1Rhc> PMID:17366632
- Gas2l3 (growth arrest-specific 2 like 3): Gas2l3<tm1d(EUCOMM)Hmgu>/Gas2l3<tm1d(EUCOMM)Hmgu> PMID:28698371
- Gata5 (GATA binding protein 5): Gata5<tm1.2Nemr>/Gata5<tm1.2Nemr> PMID:21633169
- Hexim1 (hexamethylene bis-acetamide inducible 1): Hexim1<tm1Maqs>/Hexim1<tm1Maqs> PMID:15172687
- Mapk14 (mitogen-activated protein kinase 14): Mapk14<tm1Nbr>/Mapk14<tm1Nbr> PMID:10949032
- Myh10 (myosin, heavy polypeptide 10, non-muscle): Myh10<tm2Rsad>/Myh10<tm2Rsad> PMID:12893741; Myh10<tm2Rsad>/Myh10<tm2Rsad> PMID:20861308; Myh10<tm6(Myh9/GFP)Rsad>/Myh10<tm6(Myh9/GFP)Rsad> PMID:17519229
- Ppp2r5c (protein phosphatase 2, regulatory subunit B', gamma): Ppp2r5c<Gt(XP0444)Wtsi>/Ppp2r5c<Gt(XP0444)Wtsi> PMID:24425002
- Rbpms (RNA binding protein gene with multiple splicing): Rbpms<em1Eno>/Rbpms<em1Eno> PMID:35472321
- Slc8a1 (solute carrier family 8 (sodium/calcium exchanger), member 1): Slc8a1<tm1Yin>/Slc8a1<tm1Yin> PMID:10967099
- Speg (SPEG complex locus): Speg<tm1Mkap>/Speg<tm1Mkap> PMID:19118250

Phenotype: decreased fetal cardiomyocyte number
decrease in the number of the fetal and neonatal heart cells that undergo proliferation and are not yet terminally differentiated into binucleate or multinucleate cardiac myocytes
Identifier: MP:0031611
Synonyms: decreased foetal cardiomyocyte number; reduced fetal cardiomyocyte number; reduced foetal cardiomyocyte number
Parent terms: is a abnormal fetal cardiomyocyte number
